Organism: Homo sapiens
Source: Harmonizome dataset GeneRIF Biological Term Annotations
Set type: biological term
Association: gene-biological term associations from literature-supported statements describing functions of genes
Measurement: association by literature curation

Genes (83):
PTPN11, ARMS2, CRYGS, DES, NPPB, SNCA, COQ7, CXCR5, CXCR3, PPARG, TP53, GSK3B, NFKB1, CRP, LIPC, TFAM, CXCL13, EP400, PSEN1, AIMP2, CDKN1A, GSTP1, PON1, MECP2, SNAP25,
SERPINE1, FUS, H2AZ1, AGER, NDUFB6, F2, MCHR1, MAPT, NTF3, RANBP2, HIF1A, MBL2, OGG1, ACE, CD47, BRCA1, NOS3, SLC6A4, APOE, UBB, HTRA1, SCN1A, EIF4EBP1, APP, HSF1,
TARDBP, LPIN1, TTR, NTRK3, BDNF, LRRK2, LMNA, DCN, ESR1, HTT, AGRP, BECN1, PRKN, CYP11B2, ATN1, PMP22, GHRL, TERF1, SOD1, GPR37, TIMP3, AKT1, USF1, ENG, MPZ,
MMP9, PCSK1, FAS, BACE1, CADM1, OPA1, OXTR, NGF

Gene list: agedependent
